Organism: Drosophila melanogaster
Source: Alliance of Genome Resources disease annotations
Evidence codes: IEA electronic annotation

Associated genes (3):
- CG8230 (uncharacterized protein): implicated via orthology, IEA based on Dym (Mmu)
- Rab10 (Rab10): implicated via orthology, IEA based on SEC4 (Sce)
- Rab8 (Rab8): implicated via orthology, IEA based on SEC4 (Sce)

Disease: Smith-McCort dysplasia
A Dyggve-Melchior-Clausen disease that is characterized by short limbs and a short trunk with a barrel-shaped chest.
Identifier: DOID:0060247
Synonyms: SMC
Parent terms: is a Dyggve-Melchior-Clausen disease
Child terms with annotated genes: Smith-McCort dysplasia 1 (1)
